Organism: Xenopus laevis
Source: Alliance of Genome Resources disease annotations
Evidence codes: IEA electronic annotation

Associated genes (2):
- srd5a3.L (steroid 5 alpha-reductase 3 L homeolog): implicated via orthology, IEA based on SRD5A3 (Hsa)
- srd5a3.S (steroid 5 alpha-reductase 3 S homeolog): implicated via orthology, IEA based on SRD5A3 (Hsa)

Disease: Kahrizi syndrome
A syndrome that is characterized by mental retardation, cataracts, coloboma, kyphosis, and coarse facial features and has material basis in mutation in the SRD5A3 gene.
Identifier: DOID:0050807
Synonyms: intellectual disability-cataract-coloboma-kyphosis syndrome; intellectual disability, Kahrizi type; KHRZ; mental retardation, cataract, coloboma, and kyphosis, autosomal recessive
Parent terms: is a autosomal recessive disease; is a intellectual disability; is a coloboma; is a syndrome; is a kyphosis; is a cataract; is a Facies
